Gene set: PMC6398499 F1
Species: Homo sapiens
Database: Enrichr library PFOCR Pathways 2023
Study: PMC6398499
Set type: genes read from a pathway figure of a published paper
Resource: https://pfocr.wikipathways.org/

Genes (13):
LEF1, MSX1, PORCN, FZD2, WNT9B, FZD1, WNT5A, TEF, MSX2, RSPO2, PRICKLE1, RYK, ROR2
